Organism: Homo sapiens
Source: Harmonizome dataset Rummagene Transcription Factor Associations 2026
Set type: transcription factor
Association: gene-transcription factor associations from automated text-mining of biomedical literature
Measurement: association by text-mining

Genes (19):
RELA, PDPN, APLNR, FPR1, OSMR, ATP2B1, CD69, DCBLD2, KCNMB2, NOD2, TLR2, HRH1, C3AR1, EBI3, ADORA2B, RASGRP1, MET, IL10RA, IL18RAP

Set: PMC12146336-Data_Sheet_1.pdf-149-MXD1_MXD1
Study: PMC12146336
